Organism: Mus musculus
Source: TFLink, small- and large-scale evidence (part 1 of 3)

Targets (9246):
Rgs18, Fam222a, Ttll4, Zfp128, Mtrr, Dcun1d1, Ppp1r8, Snrpg, Usp37, Polr3h, Wdtc1, Pitpnm2, Tpbgl, Map2k2, Gmds, Zbtb45, Dvl3, Trim11, Rsph3b, Dzank1, Wtap, H2az1, Selenos, Acadvl, Acyp1,
Slc43a1, Cirbp, Sv2a, Cdpf1, Uxs1, Kif3a, Eif4ebp2, Xpc, Fchsd1, D7Ertd443e, Rbm18, Ercc1, Mlx, Ric1, Ndufv2, Spata33, Pcgf2, Cbll1, 1700028J19Rik, Dnttip1, Nsun4, Ca10, Lmo2, Tex2, Cux2,
Eif2b1, Spata18, Dnm1l, Srsf9, Dnajc1, Rack1, Slc12a4, Prkcg, Il17rb, Cox5b-ps, Hlf, Plrg1, Dimt1, Castor1, Enpp4, Flcn, Ttf2, Man2a1, Cops5, Brca1, Cyp46a1, Ecel1, Map1a, Tmx2, Otud5,
Zfp658, Mindy3, Mapk1, Sipa1l1, Sumo3, Map4, Gm136, Dcaf8l, Zfp213, Mapk6, Kifc2, Klf9, Svip, Tsacc, Gm973, Slc37a3, Lrrc24, Tns1, Cdip1, Lrrc20, Coq7, Stau1, Nup160, Abhd17a, Grpel2,
N4bp2, Dnlz, Wdr90, Uggt1, Zfp982, Sfr1, Mccc1, Twnk, Cdkn2b, Kpna7, Ctdp1, Pet117, Gpr15, Tpgs2, Mpc1, Fancc, Fbxo25, Anln, Paqr3, Trappc12, Pygb, Get3, Smim10l2a, Mims1, Derl3,
Glce, Birc6, Ccny, Slc25a44, Eda2r, Gpalpp1, Rad1, Carhsp1, Ube2m, M6pr, Bnip1, Card6, Dnah2, Tmem266, Bicd1, Ptprn2, Pigh, 4930444P10Rik, Tex24, Ubac2, Mapk9, Zfat, Ccnb3, Mnd1, Psmc2,
Dnah7a, Pttg1, Fam90a1b, Or1e31, Erich6, Cask, Spns1, Gtpbp3, Arid5a, Polr3c, Fstl5, Epn1, C1galt1, Abca3, Slx4, Pim3, Entpd1, H2ac25, Fzr1, Prr11, Lrrc52, Ece1, Luzp1, Tssc4, Btbd3,
Mms19, Anapc5, Rbpms, Uba52, Cyth2, Cfap47, Rasl11b, Cep112, Bbs5, Ankrd17, Dusp5, Plbd2, Nsf, Zfp524, Rnf170, Igfbp3, Alg14, Hace1, Nudcd1, Copb2, Usp36, Ccpg1, Ncoa2, Deup1, Gtf2h3,
Mfn1, Ptprz1, Glra1, Lamtor1, Ube2j1, Tcof1, Cmss1, Clpb, Dennd4a, Gch1, Dhrs7b, Nedd8, Sdccag8, Fgfr4, Cep55, Gramd1b, Nudt5, Atp5po, Ccdc71l, Mdn1, Kif5c, BC048507, Nlk, Lyrm4, Rrs1,
Tmem147, Tvp23b, Coa6, Mcm7, Lrp6, Lztfl1, Mrps12, Ndufb11b, Tram1, Galnt2, Ostc, Lamp2, Zfp414, Ralbp1, Acad8, Snai1, Med19, Rps15, Cdkl2, Zgrf1, Cttnbp2nl, Zbtb40, Map7d1, Pfkp, Ghr,
Phpt1, Cds2, Nrbf2, Psenen, Opa1, Pnrc2, Nedd4, Nipa2, Syngr3, Txnip, Ganc, Prm1, Cdadc1, Dctn6, Wdr5, Cep162, Ino80e, Cldn12, Fbxo22, Zfp960, Mfsd12, Mrps18c, Rps13, Timm8a2, Etfrf1,
Tcp11, Pithd1, Exosc8, Dync1li1, Slc26a7, Ppt1, Ctnnbip1, Saraf, Cnot4, Deptor, Mt-Cyb, Rfx3, Ccm2, Slc16a5, Rbm10, Afp, Eipr1, Atxn7, Mrps18b, Psmd3, Gm6871, Hoatz, Ptpn22, Rapgef3, Cipc,
Prkx, Pdzd8, Psma2, Bcap29, D630011A20Rik, Atp5mf, Haus4, Retreg2, Atg5, Cryl1, Clmn, Tm9sf4, Prkcsh, Ccdc163, 4930555F03Rik, Map3k14, Hsd3b3, Cacnb2, Atp7a, Arrdc2, Zfp513, Tigd3, Gskip, Spef2, Magea3,
Nanos1, Gltp, Nt5c3, Gart, Agps, Creld1, Thap2, Rbpj, Slmap, Haus6, Lss, Dnhd1, Rbbp6, Pde12, Gpr108, Zc3h15, Nsun7, Pxmp2, Ccdc116, Slc5a6, Mitd1, Enkur, Gatad2a, Tbk1, Ica1l,
Myd88, Slc25a32, Fbxo34, Nup54, Ssh3, Zfp689, Slc52a2, Lpcat4, Uqcrc1, Pafah2, Kbtbd4, Dmbx1, Actl7a, Tnpo2, Mns1, E2f3, Pmpcb, Ppp3r2, Cox8c, Pla2r1, Sdhd, Gsx1, Rabif, Uggt2, Shkbp1,
Zranb1, Lcmt2, Mrpl44, Atn1, Zscan29, Gm9758, Fez2, Usp45, Socs4, Nedd1, Ankrd50, Crbn, Dmrt2, Pigw, Insr, Frat2, Fgfr2, Slc25a31, Srd5a1, Lrrc56, Paip1, Rad9a, Cntnap5b, Pnn, Fchsd2,
Zbtb32, Exosc5, Ksr1, Rmnd1, Csnk2b, Secisbp2, Pex10, Crcp, Adgra3, Rcan3, Nle1, Ube2w, Ptprq, Snx5, Ube2o, Vgll4, Kpna3, Adamtsl1, Sfxn2, Adtrp, Nudt19, C1ql4, Pex11g, Zcchc9, Faim,
Sra1, Wsb1, Cfap65, Ctnnbl1, Srbd1, Tasor2, Slc35a1, Dhx30, Inpp5k, Dennd5b, Polr1g, Lypd4, Raly, Fanca, Rbp4, Krtcap2, Mosmo, Prkcd, Aamdc, Zmpste24, Gtsf1, Aasdh, Slc9a4, Gask1b, Ndufs1,
Setd5, Fastkd3, Card10, Dnajc5, Xpo5, Caprin2, Cdk5, Cox5b, Fbxo30, Dnajc18, Nipbl, Ccnc, Zswim3, Rpl10, Riox1, Eif2b3, Tex14, Plgrkt, Zfp319, Cep68, Ska2, Ptges2, Ep300, Kdm8, Kdm1a,
Vill, Slc25a5, L3mbtl2, Ist1, Ift88, Bend6, Mccc2, S100pbp, Med21, Mamstr, Nhlrc3, Ubald2, Gigyf2, Dgcr8, Vapa, Atp9b, Narf, Ppp1r3g, Srpk1, Asns, Ints5, Cav2, Tle6, Tenm3, Eef1a1,
Hdgfl2, Tbl1xr1, Btg3, Or4f14, Rdh11, Oxct2a, Slc37a1, Gm5941, Zfp629, Frs3, Haus5, Ska1, Slc25a36, Dhx32, Prdx5, Zfp820, Scn2a, Ezh1, Psip1, Polb, Emd, Fam167a, Mfap1a, Kctd15, Myo1c,
Zfp580, Nudt17, Tspyl4, Lpgat1, Crebrf, Dync2i1, Fbxl21, Gfer, Fosb, Nmt2, Cse1l, Zfp974, Gtf2a1, Gpr180, Decr2, Rnf34, Insig1, Rpl31, Angel1, Alg8, Herc2, Polr3d, Antkmt, Lrrc8b, Tomm5,
Snrpb2, Stk16, Ppfia1, Yars2, Dock6, Haus1, Taf12, Hibadh, Nipsnap3b, Ankef1, Pals2, Rab32, Ndst3, Lce1l, D16Ertd472e, Tradd, Zc3h8, Ier5, Vdac3, Cyp20a1, Ttk, Morc3, 4930595D18Rik, Virma, Pex11a,
Syce1l, Gm28042, Ears2, Nckap5, Cab39l, Wbp1l, Sphk2, Rin2, Ube2v2, Nusap1, Slc1a4, Kmt2b, Cpox, Kdm3a, Mtf1, Casz1, Aldh18a1, Bcl6, Zdhhc4, Gabra4, Xkr6, Enpp5, Rab11fip4, Sipa1, Drc11,
Iscu, Zfp148, Cfap61, Fermt2, Lyrm2, Cdc7, Egr3, Rars1, Ppp3cc, Tbc1d20, Sf3a1, Trappc1, Ythdf2, Zmat2, Mei1, Cep76, 1700013H16Rik, Zc3h12c, Socs7, Cenpe, Nutm1, Pla2g5, Mbnl2, Mtx1, Prkar2b,
Mtmr3, Apbb3, Tmem97, Rab28, Sh3bp5l, Rcc1, Cycs, Plk2, Whr1, Far1, Nop9, Lsg1, Mob2, Celf3, Kars1, Osgin2, Desi1, Liat1, Polr2e, Zfp825, A730071L15Rik, Gm10840, Gapdhs, Rad23a, Rnf185,
Fbxw8, Zscan21, Rab27a, Dnajc30, Hjurp, Lig1, Nrf1, Golph3l, Zfp654, Rnf13, Thrap3, Zfyve28, Tsen54, Abhd13, Guf1, Abcb11, Cacna1c, Fbh1, Cdin1, Gm26965, Cmc4, Mettl17, Nudt12, Yipf3, Prpf8,
Wwc2, Cep295nl, Tex12, Pstk, Cct4, Dux, Rogdi, Atf6, Camsap1, Scamp2, Sacs, Marchf8, Zfp956, Zeb2, Mis12, Gtf2a1l, Gfus, Agbl4, Prpf4, Med30, Micu1, Mfsd8, Malsu1, Oma1, Xndc1,
Eif3j1, Ift80, Rwdd3, Oxld1, Ppp3ca, Kxd1, Uqcc6, Atp5mj, Timcc, Ulk3, Hspa2, Frg1, Psmd7, Dnaaf10, Mcat, Glipr1l1, Gramd2a, Dstyk, Rbm6, Rad51b, Ttc1, Atp6v0a2, Phospho2, Aup1, Jcad,
Phb1, Zfp174, Mrfap1, Erg28, Cltc, Tfrc, Fv1, Setdb2, Ephb3, Psmg4, Tmcc1, Msantd3, Afg1l, Ddb1, Cdr2, Egr4, Selenoi, Saxo2, Acot7, Atp6v1c1, Akap13, Cradd, Ndufaf1, Zfp770, Fam220a,
Adam5, Umod, Tor1a, Galt, Cdk13, Klhl35, Cdc42se2, Hmgcs1, 4933406P04Rik, Lgals2, Maml3, Bfsp1, Tbcel, Tmem198, Sycp2, 2810021J22Rik, Pfkfb4, Alpl, Zfp830, Prps1l3, Sigmar1, Dxo, Papolg, Tk2, Abcc4,
Mageb3, Itprip, Srpk2, Smim12, Nrbp1, Mrtfb, Bola1, Rps6kc1, Rgs17, Rnf214, Idh3b, Spata3, Lmnb2, Rnf19a, Srek1ip1, Ccne1, Emc7, Nup50l, Slc35g1, Rps29, Zfp51, Cnot11, Eif2s3x, Glrx5, Garem1,
Islr2, Cpt1b, Ncapd2, Ahcyl2, Ctnna2, Gpn3, Gm10382, Trpm8, Stat3, Ufsp1, Orc5, Aagab, S1pr1, Trim27, Mageb6b2, Krt88, Mrps16, Slc39a7, Polq, Plch2, Cnot8, Prss44, Plaa, Scai, Ppdpf,
Mycl, Ccdc62, Eid1, Setd1b, Abcc1, Wdr35, Nxpe3, Ppp1r16a, Or5k16, Gm20390, Tent2, Zfp740, Vps36, L3hypdh, Cacna1a, Fem1c, Prkra, Rnf40, Commd9, Ccsap, Vamp1, Tbccd1, Rrp9, Rsl24d1, Tubd1,
Zbtb18, Rsbn1l, Lratd1, Pex3, Uchl3, Metap1, Hsp90aa1, Myl6b, Pramel1, Zfp316, Gm11444, Mrps15, Pi4k2a, Fbxo47, Cep170, Dmwd, Tcp10c, Ppox, Llph, Glrx2, Mllt1, Atg10, Usp6nl, Pdpk1, Mapt,
Frat1, H2bc21, Bub1, Meioc, Gm1527, Dexi, Dnai2, Atp6ap2, Cep89, Akirin2, Sowahc, Stambpl1, Ddi2, Arfgap3, Yars1, B3galt6, Cenpv, Nap1l2, Mff, Med16, Naf1, Cirsr, Nsmaf, Rbm26, Tmem108,
Hrob, Bysl, Rnf138, Suco, Arpc3, E130116L18Rik, Ankib1, Rpl37, Pbrm1, Snip1, Qki, Tob1, Rnf215, Ntmt1, Pxn, Alg13, Nfyb, Mcts1, Ascc2, Safb2, Nkapl, Smad5, Zc3h4, Cnih1, Tor2a,
Zfp622, Mtpap, Stip1, Gm20431, Akap1, Tlr8, Aldoart1, Iars2, Llgl2, Mavs, Wdr76, Vcl, Mta3, Rpl26, Rab35, Med25, Cystm1, Gm5447, Cpsf1, Chn2, Acat1, Utp3, Tmem161b, Taf10, Tssk2,
Atp5f1c, Nudt2, Eif2ak3, Cimap1a, Med13l, Rnf139, Pdcd4, Abat, Cul2, Fxr1, Pde7a, Mrpl49, Dmrtc2, Iars1, Elf1, Adam23, Inca1, Tbkbp1, Rasd2, Rer1, Cct5, Atp6v1b2, L2hgdh, Tp63, Rasal3,
Copa, Lsm10, Otud7b, Stam2, Eef1b2, Gprasp1, Ctu2, Atg2a, Aatf, Tarbp2, Naa11, Hcfc1, Zfp617, Abl2, Ubl4a, Ndufaf5, Tmem247, Fundc2, Tnfaip1, Tmem218, Rpap2, Ptpn4, Zswim9, Mnat1, Trank1,
Col9a3, Tgfbr3, Plekha3, B3glct, R3hdm2, Fbxw27, B4galt7, Snx17, Mast4, Eif3g, Lyzl6, B430305J03Rik, Eef1d, Tmeff1, Gtf3c4, Mcm6, Gna13, Ppp1r14bl, Trappc5, Plac8l1, Fnip2, Atp12a, Pla2g3, Med18, Mrps34,
Pdcl, Oaf, Ndufb8, 2310057M21Rik, Elavl4, Diaph3, AU041133, Tm2d1, Serf1, Wbp4, Armc12, Clp1, Bpgm, Prm2, Rce1, Zfp605, Baz1a, Xab2, Ltv1, Tmed7, Fbxo33, Tmem186, Cwf19l2, Bak1, Ppm1a,
Wipf2, Igf2r, Atp8b2, Slc25a25, Tmem106a, Elapor1, Tamm41, Trex1, Chd4, Herpud2, Nr5a1, Dyrk1b, Znrf4, Nudt6, Ccdc174, Ier2, Xiap, Gtf3c3, Mtf2, Gm527, Cwc25, Golga5, Slc25a23, Lxn, Idh1,
Med24, Msl2, Galnt10, Adpgk, 1700067P10Rik, Vsig10l, Foxred2, Stx12, Ppa1, Ulk1, Ccdc69, Zdhhc24, Rimklb, Tcam1, Ube2t, Prdm10, Nars2, Adad2, Snrpe, Inpp5a, Las1l, Pfdn5, Matcap1, Zfp977, Smim13,
Mysm1, Hsp90b1, Napepld, Lrba, Pkp4, Pi4kb, Foxa3, Slc35d2, Ccnk, Yeats4, Tmem41b, Coa4, Nxf2, Wfdc3, Dhcr7, Pacs2, Mrps2, Ntaq1, Dhx35, BC024978, Trp53inp1, Cherp, Trim52, Alyref2, Daam2,
Atp8a1, Zfp850, Nfatc2ip, Ttc41, Rangrf, Smim8, Drc10, Fgd4, Ldha, Tomm70a, Xrra1, Hipk2, Ndufs2, Ogfod1, Scg2, Zfp551, Wdr13, Hspa1a, Slc52a3, Ccnh, Dlgap5, Fbxo24, Pebp4, Mcm4, Spmap2l,
Thsd7b, Slc25a30, Cntrob, Ppp4r3a, Alox8, Ubr2, Anxa3, Plpp3, Tob2, Commd1b, Lmna, Ncaph, Xxylt1, Arf2, Mettl4, Catsperb, Irgm1, Syde2, Gem, Plcz1, Fbxl19, Got1l1, Smurf1, Rnf123, Gtf2b,
Dynll1, Wdr73, Lrwd1, Tnip2, Ube4b, Set, Dkc1, Hs3st1, Rap1a, Cbfb, Rnf2, Pds5b, Rhot2, Id1, Ssbp3, Taf15, Ccdc152, Rhpn1, Usp12, Rsu1, Nrm, Pax5, Deaf1, Ormdl3, Mxi1,
Pop1, Rpap3, Or4d2, Ppcdc, Pdp2, Foxo1, Myl4, Rmdn1, Nme7, Cwc27, Nelfb, Zfp420, Rapgef6, Sec24a, Zfp335, Rpa1, Ly6g5c, Rcbtb2, Zbtb47, Ywhab, Epyc, Actb, Prmt3, Usp42, Atp8b4,
Ticrr, Ambra1, Chd3, Dolk, Gnai2, Coro2a, Rusc1, Entpd6, Zfp28, Etnk1, Or51e2, Syvn1, Cimap1c, Cntrl, Arrb2, Actr1a, Pold3, B4galt1, Plaat5, Dock10, 6430548M08Rik, Spin2d, Slc35e1, Gfm2, Gm6526,
Pick1, Ddb2, Brpf1, Or2l13b, Tada2a, Gpr85, Zcchc8, Spopl, Iqce, Ccdc59, Lgals4, Spg7, Dpep3, Dna2, Ankrd46, Trp53bp1, Aqr, Drosha, Ddx31, H13, Zscan25, Gla, Gosr1, Hacl1, Morn1,
Rbm22, Exph5, Tfap4, Rnf114, Depdc1b, Adam3, G6pc3, Mrpl41, Elof1, Ndst2, Tmem123, Tjap1, Mfn2, Mtfr1l, Zfp637, Tubg1, Msrb1, Hyls1, Mif, Trpa1, Psmg2, Bach2, Oxct1, Slc17a5, Zbtb2,
Cops7b, Bank1, Uba1, Eif4enif1, Ergic2, Echdc1, Cox7a2l, Nktr, Gls2, Hif1a, Syn3, Hey2, Abcd3, Zbtb12, Haus7, Flot1, BC051142, Polr1e, Cep104, Zc3hc1, Zfp786, Stard4, Sidt2, Sytl5, Osbp,
4933428G20Rik, Stard9, Ccdc148, Slc9b1, Atad2b, Lrrc27, Hmgn2, Rc3h2, Lamtor3, Gm20708, Ribc1, Asb8, Hacl2, Gm29427, Rpl6, Tom1l2, Tbc1d12, Gtf2f2, Rhpn2, Gpr155, Hnrnpa3, Tmem167, Med12, Sbf1, Specc1,
Cks1b, Cdkn2a, Cstb, Gins1, Stk17b, Dgat2, 1700018F24Rik, Csnk1a1, Magea14, Mcrs1, Morf4l2, Dnajb5, Stxbp5l, Ide, Tas2r105, Carm1, Bcl2l14, Psma6, Tmem258, Sf3b1, Smarcd1, Zfyve21, Gxylt1, Gstm5, Tbl3,
Brix1, Clptm1, Ccnt2, Rnf187, Pigb, CN725425, Odc1, Carmil3, Rps10, Cyb5rl, Sec13, 4930544G11Rik, Klhl20, Brd8, Sncaip, Cit, Crebzf, Pheta2, Gm20441, Immt, Sin3a, Wrap73, 4933414I15Rik, Angptl1, Rcl1,
Galnt1, Raver1, St3gal3, Umad1, Sox12, E2f5, Zkscan2, Rnf121, Cep83, Sema6c, Prdx4, Sec61b, Ccdc42, Selenov, Lsm3, Pak3, C2cd3, Map2k7, Dnase2b, Smim5, Thnsl2, Fhip2b, Neurl4, Acsl1, Rcsd1,
Zc3h11d, Lrrc43, Ulbp1, Rusf1, Endov, Zfp385b, Rbm45, Pggt1b, Adat3, Rab24, Gas2l3, Pdhx, Cyb5r4, Ccdc181, Fer, Drg2, Spidr, Chmp3, Msl3l2, Dnaaf5, Eif4a1, H4c1, Proser1, Det1, Tfdp2,
Suds3, Cep250, Atg7, Vps37a, Pcnx4, Tulp2, Amdhd1, Ormdl1, Ppp1r37, Rsrc2, Prep, Kantr, Tecr, Fam78a, Ccdc112, Sft2d1, Pelo, Smim17, Crybg1, Btbd9, Senp6, Samd14, Lypla2, Mrgprb1, Tubgcp6,
Tollip, Slc7a8, Acsf3, Zcchc4, Diablo, Ptprg, Pabpc2, Dctpp1, Fam187b, Mok, Ifnar2, Ift27, Tmem43, Yju2b, Spmip10, Smpd4, Ndufa12, Rps23, Tmem89, Dcaf11, Slc30a9, Sfxn5, Cfap97d2, Omd, Lrrc3c,
Mrps33, Slc30a1, Anp32a, Tex47, Map4k1, Znhit2, Rps19, Tmsb10, Dus1l, Ccdc9, Pcdhga12, Rpl15, Zim1, Bmx, Catsper2, Snx30, Gfod1, Sod1, Fads2, Invs, Mpi, Nipal2, Jrkl, Antxr2, P2rx4,
Mad2l1, L3mbtl3, Cd83, Dmrt3, Lzts2, Xpot, Eif3h, Ciao3, Arl6ip1, Crlf2, Sec24c, Aimp1, Rtbdn, R3hdm1, Zfp472, Ubxn7, Ythdf3, Trpv2, Jph1, Pcca, Qrsl1, Tut4, Lrrc71, Smndc1, Cul5,
Rgl1, Dpf1, Hmgb4, Mtfr1, Ptpru, Btbd10, Tmt1a, Fsip1, Prmt9, Tdrd9, Rbm8a, Anxa2r2, E2f4, Kat2a, Jade3, Cenpu, Aga, Magi2, Cisd3, Pde1a, Sun2, Blmh, Rnf151, Abcb9, Fhip1b,
Dnajc2, Acsm2, Sparcl1, Sema4b, Arhgef6, Lpcat2, Nsdhl, Ndufb5, Ssr4, Fam243, Nup93, Plekhd1, Mrpl46, Acaa2, Maged1, Pomp, Gm28044, Fbxw7, Lyrm1, Klf4, Tiparp, Hnrnpul2, Armcx5, Appbp2, 4933427D06Rik,
Gpatch8, Tspan5, Zbtb33, Idh3a, Mmp11, Timm44, Brox, Apeh, Fus, Sntg1, Usp3, Lrrc14, Psmd13, Ikzf5, 4930408O17Rik, Bdp1, Fggy, Coil, Etfdh, Aaas, Efcab9, Ipo8, Slc25a35, Abtb3, Ank3,
Insig2, Pmfbp1, Selenoo, Fam161b, Zmym2, Folh1, Litaf, Rap1b, Mthfsd, Fzd1, Dusp19, Baz2b, Ssr1, Thap4, Zbtb7a, Cdc40, Ctbs, Smoc1, Uba3, Akap11, Tgm4, Plod2, Pik3ca, Preb, Hsbp1,
Dido1, Nop56, Vps45, Snx11, Cutc, Gle1, Gfm1, Tdrd7, Stxbp4, Slc7a1, Surf6, Ap3m1, Rmnd5a, Armc7, Pcdhb3, Spred3, Khnyn, Cfap45, Cdkl1, Caps2, Mest, Rtcb, Atl1, Ddx19b, Prss48,
Nubpl, Akr1a1, Ago4, Tmem14a, Tmtc2, Fam78b, Cnot6, Lrrc28, Or8b52, Atp5f1a, Usp25, Socs3, Zfp959, Cct7, Zfp451, Wdr6, Aldoa, Ccdc85b, Ankrd13a, Ahdc1, Cryzl2, Cep85l, Sox30, Eif3d, Ttll12,
Hs2st1, Tpcn1, Arsa, Nfu1, Ubn2, Leng8, Tgfa, Prkag2, Tango2, Pbk, Stx18, Ilf2, Wdhd1, Cep120, Mief1, Stard6, Cdk11b, Mcrip1, Cetn1, Ccdc136, Cactin, Tlnrd1, Anapc11, Mark2, Inpp5f,
Wnk1, Itpr1, Tyw2, Cenpx, Nr3c2, Uhrf2, Alg1, Mrpl28, Lrrc41, Lrrc49, Mrps18a, Psmd9, Rnpc3, Zfp655, Phkg2, Tspyl5, Ddx47, Abitram, Lap3, Asph, Naa30, Katnbl1, Odad1, Sptbn1, Glt28d2,
Myo9a, Zfp729a, Xkr5, Sgo1, Tprkb, Atg14, Itfg2, Klhl23, Ercc2, Fubp1, Inppl1, Nomo1, Fbxo8, Anapc7, Ano4, Vps26a, Tnrc6a, H2-T22, Asah1, Cdkn1c, Gpc1, Gtpbp4, Ankrd60, Yif1a, Dhx34,
Arpc5, Cyb5d1, Pign, Pom121, Sdad1, Ttc34, Arhgap31, Chmp6, Efna3, Cstf1, Prxl2a, Lrrfip2, Atp13a1, Zmiz2, Apba1, Zwilch, Fau, Pagr1a, Serac1, Ptp4a2, Armc10, Prkrip1, Ssmem1, Ddt, Ube3c,
Senp7, Ubac1, Zfp961, Msgn1, Tmem120b, Ropn1l, Rapgefl1, Polr2c, Grk4, Cd2bp2, Rhbdf2, Rbm48, Cbx8, Sat1, Ptp4a3, Serp1, Taf3, Pmpca, Tasp1, Cic, Zc3h6, Akr1b1, Abcc3, Frg2f1, Zfyve26,
Cep164, Exosc3, Tmem169, Hdlbp, Lin52, Cyth3, Spata31e5, Tulp4, Kansl3, Cfap251, Il31, Pip5k1a, Nav2, Hk1, Rock2, Mpdu1, Anapc16, Clk2, Nup43, Ccz1, Kmt2d, Sec23a, Crem, Zfp61, Slc33a1,
Fbxl2, Cstf2t, Zfp553, Dcaf12, Mlc1, Lrrc42, Gcg, Ccdc60, Pwwp2a, Plcxd2, Ndufa7, Ica1, Cdc42se1, Tmem184b, Nkiras2, Rad21, Tmem170, Rpl29, Srpx, Prkce, Pla2g2c, Rhox8, Fa2h, Klhl28, Sdhaf3,
Nat8f4, Retreg3, Qtman, Ssna1, Rnf8, Zfas1, Sorbs2, Elavl1, Dapk3, C2, Slc39a3, Paqr8, Xrcc2, Riox2, Kbtbd2, Gnpat, Tlcd3a, Furin, Odr4, Sdhaf2, Trim13, Saxo1, Fat1, Pld3, Pias4,
Tmem67, Ubp1, Hmga1, Dpf3, Cfap221, Lysmd4, Cenpk, Mipol1, Kif9, Klhl7, Gtpbp6, Hsf2bp, Idua, Cdk2ap2, Acap2, Pisd, Zfp422, Fbxo48, Spesp1, Naa50, Sgpl1, Gtf2ird1, Slc16a1, Klhl13, Zmynd12,
Nsg1, Fh1, Dgcr6, Zfp106, Cfap299, Trim68, Clk4, Edc4, Eif4e, Pals1, Pvr, Topbp1, AK157302, Ankfy1, Nova1, Fam193b, Snrpd3, Ap3b2, Tstd2, Ppp1r9a, Paxbp1, Nckipsd, Reep2, Zfp260, Ubl3,
Cldnd1, Nop58, Lrriq1, Stim1, Pde3b, Vezt, Lman2l, Zrsr2-ps1, 1700001K19Rik, Metap2, Ccp110, Amfr, Eef2kmt, Zfr2, Fam227a, Ift38, Noxo1, Gcc2, Trmt10c, Man1c1, Usp32, Mrpl27, Sympk, Akap7, Wdfy1,
Pan2, Cdca4, 4930550C14Rik, Smad2, Man1b1, Gale, Ess2, Smad4, Actn4, Nipsnap1, Cfap57, Atp6v1e1, Hnrnpk, Rgs2, Chd8, Mapk1ip1l, Pura, Acy1, Tent5d, Pex5, Lrrc47, Zfp518a, Or8d6, Higd1a, Pi4ka,
Dipk2a, Zfp935, Zbtb3, Tnpo3, Gpr68, Rnf111, Pcyox1l, Derpc, Zranb3, Cox17, Klhl11, Setx, Ngly1, Trim39, Ankrd53, Neurl2, Zfp292, Cyrib, Thumpd3, Lmbr1l, Mrpl43, Lrrc74b, Efhb, Dmrta2, Cgas,
Brms1l, Cks2, Ttc27, Mdm2, Gcc1, Mllt6, Rfx2, Aida, Zfp35, Cmtm1, Exoc5, Poc5, Disp1, Arid3a, Rpl14, Slc6a20b, Eif2b2, Capsl, Polr3k, Srpra, Ube2k, Josd1, Rpain, Pcif1, Rmdn2,
Foxj1, Ercc6, Slc75a1, Tsku, Pnkd, Htatsf1, Amd1, Tspan18, Gm20715, Patz1, Brd2, Slc22a15, Supt20, Mtmr14, Dnajb1, Nrde2, Gml, Usf1, Clba1, Wwtr1, Kif3b, Malrd1, Nr4a1, Gys1, Csnk2a2ip,
Stk38l, Hspb7, Spryd7, Ppp1r3f, Arid2, Zfp563, Arl8b, Rnmt, Gm15517, Cybc1, H1f4, Nup35, Dus4l, Zfyve16, Tgif1, Cd55b, Rps20, Pcm1, Lrrc9, Pwwp3b, Wipi1, Calb1, Tmem143, Pno1, Il4i1,
Vps33a, Blzf1, Ppp1r11, Ogfod2, Epn2, Ssr3, Eef1e1, Caap1, Arpc2, Nrg4, Ubtd1, Atic, Eny2, Cdnf, Ccdc50, Mdm4, Angel2, Urgcp, Pkn1, Ggact, Fbl, Ak8, Odad2, Hes6, Gk2,
Cd164, Mt1, Thap11, Letmd1, Fam168b, Tmem65, Szrd1, Ttc9c, Pdpr, Plxnb3, Ovol1, Pjvk, Lmf1, Zfp248, Slc12a6, Tmub2, Terf1, Clock, Tbc1d7, Pdxk, Gnl3l, Cox10, Rps24, Dnaaf4, Mkln1,
Ik, Slc4a7, Ankrd44, Plcg1, Rabgap1, Klhdc2, Snapc3, Clns1a, Ywhah, Snap25, Ppif, Sh3pxd2a, Spats1, Cibar2, Atg3, Tcea1, Eif5b, Foxk2, Psmb7, Alms1, Sbk1, Tsen15, Dohh, Arl5b, Cnnm4,
Cog4, 4933436I01Rik, Pou5f2, Gar1, Arl4a, Bsdc1, Rpgrip1, Gpsm1, Gprin1, Larp7, Zfp703, Prim1, Egln1, Bcar1, Git2, Map1s, Dot1l, Daxx, Minar2, Rbm39, Arhgef40, Lrp11, Vps11, Crat, Dffb,
Lmnb1, Pus7l, Mef2a, Immp1l, Ptrh2, Dedd, Nsmce2, Sdf4, Tas2r136, Rps15a, Atp11c, Slirp, Acin1, Lrp2bp, Zfp664, Rusc2, 6430550D23Rik, Mpped2, Ttc21a, Arpc5l, Bcl2l12, 6820408C15Rik, Amer3, Dhx40, Casp2,
Mgat4b, Rbm15b, Senp8, Sephs1, Crkl, Adap1, Gpr107, Paip2b, Jmjd8, Rrp7a, Kif23, Rtf2, Fam204a, Uhmk1, Cdk2ap1, Med14, Pacrgl, Yipf6, Trmt44, Wdr45b, Mbd3, Poldip2, Mib2, Cebpg, Pak1ip1,
Edc3, Odf1, Tfpi, Tmem44, Kti12, Tbl1x, Rab3c, Nup85, Ndufaf3, Ttc4, R3hcc1l, Rpl3, Sfswap, Lemd3, Fbxo39, 1700069L16Rik, Hps5, Meis2, Nt5m, Coxfa4, Ptrh1, Tcta, Cep350, Stx2, Mtch1,
Dusp22, Tmem234, Kif1c, Alkbh3, Ago1, Epc1, Neurod4, Pianp, Gin1, Pwp2, Gnao1, Pabpc1, Stk3, Slc25a39, Arpin, Tmem64, Maip1, Gan, Map10, Pigx, Mroh2a, Arfgef1, Sh3bgrl, Zfp407, Tpd52l1,
Zc3h14, Pdhb, Lyplal1, Oxr1, Cnga3, Zscan2, Smarcal1, Gcfc2, Arl4d, Zfp384, Cdv3, Wiz, Emsy, Ubr5, Fmnl3, Noa1, Pgpep1l, Fgf11, Zbtb22, Aif1l, Keap1, Snd1, Cecr2, Tpst1, Lrif1,
Traf3, Rad9b, Tmed2, Prkacb, Gm37988, Higd1b, Tmem213, Crls1, Eif2d, Sri, Erp29, Ankrd40, Ubqln3, Ppp1r26, Efr3a, Rexo2, Serinc4, Slc27a4, Rev1, Rbbp5, Slc38a10, Ccdc88c, Afdn, Reep6, Lrrc8d,
Tspan13, Ccnq, Timm21, Tro, Wdr91, Oaz2, Psma3, Yme1l1, Dis3l2, Ppp4r3c1, Ppp2r5e, Zfp354b, Abi2, Fbxw5, Slc68a1, Parp3, Pkia, Dtd2, Gpat4, Zfp37, Cd47, Rps14, Me1, Ak4, Adgrb3,
Aplp2, Tuba8, Snrnp200, Cpeb2, Ddx18, Mdh2, Med27, Pwp1, Drc5, Eftud2, Atad5, Ncbp3, Hras, Tmem19, Nop14, Stard3, Spata31e2, Uhrf1, Slc2a5, Pmvk, Anp32e, Ube2s, Gga1, Slc25a54, Phb2,
Wbp1, Atxn1l, Cbr1, Dpm2, Fundc2b, Trim41, Rad50, Ubr3, Txn1, Prkdc, Plekhf2, Ppig, Hpdl, Eif3a, 9430015G10Rik, Fgd6, Hdac5, Kcna7, Pofut2, Pola1, Prr23a1, Nup107, Gbe1, Synj2bp, Haus8,
Uap1, Rngtt, Bop1, Mast2, Btbd16, Wdcp, Noc2l, Rpusd1, Cdk17, Stpg1, Pnma8b, Peak1, Aunip, Snrnp35, Spr, Ostf1, Proser2, Armc6, Orc1, Dgkq, Plch1, Ptpn1, Slc43a2, Slc61a1, Tnrc6c,
Krtap6-2, Vcf2, Rab18, Ndufa3, Pebp1, Tsc22d1, Slc68a2, Emc10, Bcs1l, Zp3r, Haus3, Helb, Dyrk3, Tex264, Map2k1, Cep57l1, Canx, Hnrnph2, Dusp21, Skp1, 4930519G04Rik, Accs, Lrrc57, Coq10a, Dmac1,
Inpp5e, Eef1g, Agtrap, Washc1, Eif4g1, Rhcg, Spata21, Sin3b, Strip2, 1810010H24Rik, Scaf4, Kri1, Ddx55, Cdkn2d, Prss32, Gpank1, Nrxn1, Rnaseh2b, Dact3, Lyar, Sapcd2, Upf2, Acad10, Mtg1, Otulin,
Dbf4, Trim62, Mettl6, Abhd6, Atp2c1, Nudt16, Aurka, Poldip3, Gadd45g, Erlin1, Sh3yl1, Mak, Dennd5a, Fuca1, Clasrp, Ywhae, Slc35f6, Harbi1, Prdm16, Pbdc1, Ccno, Usp2, Usf2, Pgm3, Fam216a,
Pole3, Ints12, Ctnnal1, Ykt6, Zng1, Ufm1, Dcst1, Isca1, Pbx4, Atg4c, Zdhhc6, Nt5c3b, Cers5, Rras, Pom121l2, Zfp13, Wrn, Siah1b, Trir, Mapk10, Kptn, Nipsnap2, Ppm1l, Zfp746, Trim46,
Saxo6, Lifr, Cfap144, Mroh8, Smc4, Cfap97d1, Adam21, Isoc1, Tmem45b, Arhgef18, Tex35, Ints11, Igf2bp2, 1700001J03Rik, Ctnnd1, Tmem268, Eif2b5, Rab23, Wdr25, Asb1, Hdgf, Exo5, Parl, Gdpgp1, Slc35b4,
Fdx2, Dsel, Aasdhppt, Trip12, Bet1, Ccdc33, Tab2, Usp46, Tmco6, Ezr, Dpm1, Prss59, Stxbp5, Fxyd3, Tubb5, Mtmr9, Ppp2r1b, Serhl, Alkbh8, Atp5f1d, Supv3l1, Ndufa5, Mrrf, Taf4b, Commd5,
Cebpzos, Rtn4, Brca2, Pola2, Ccdc38, Tspan14, Rundc3b, Lgals8, Stxbp2, Gtpbp1, Flvcr2, Tzmp1, Smim29, Siral2, Kdelr2, Csnk2a1, Pmis2, Rtn1, Tpx2, Ranbp3, Strn4, Mblac2, Acsl4, Gdpd1, Tmem107,
Bicdl1, Rap1gds1, Nob1, Chchd1, Zfp367, Rbm14, Eef2k, Spcs2, Tmem185a, Zfp747, Gtf2e2, Chek1, Txnrd2, Zfp41, Pdzd9, Ap5z1, Klhl32, Ppm1e, Pex7, Ube2a, Txlna, Chchd5, Mettl27, Ppp1cb, Shc1,
Msto1, Iqcc, Prrc2a, Alkbh1, Slc35f5, Nek8, Dpy30, Ndrg3, Timm10b, Sdk1, Hnrnph1, Ddx3y, Synm, Tmem177, Lrig2, Kctd5, Ccdc51, Spag16, Gng7, Tfg, Dnajb3, Hsf5, Zfp62, Rpl13, Hspa14,
Gpkow, Fzd4, Slc39a9, B3galnt1, Cabyr, Anxa11, Npm1, Rwdd2b, Dmd, Rnf168, Nop10, Pole2, Usp4, Zfp113, Sec24b, Zfp382, Rnf11, Gm10644, Pradc1, Mycbp2, Tfam, Cpsf7, Klf13, Cdc37l1, Tex101,
Tpra1, Ovca2, Zfp846, Pknox2, Ech1, Mtfmt, Iqgap1, Il11, Rnf20, Lck, Scfd2, Suv39h1, Mfsd2a, Capn11, Pabpc6, Acr, Mbnl1, Bche, Hnrnpa0, Abcb8, Hmgxb4, Fbxo4, Exoc7, Lrrc73, Rrp36,
Arsk, Pigg, Lsm14b, Rrp12, Larp4, Mcm8, Focad, Smn1, Mrln, Hbs1l, Gabpa, Micu2, Cimip4, Nans, Chuk, Ndufa8, Spdye4b, Smg9, Tubb4b, Pcbp3, Jagn1, Gcn1, Thoc1, Bmal2, Rrp1b,
Mis18bp1, Phf7, Mgat1, Zfp644, Pttg1ip, Ube4a, Abhd16a, Calca, Tssk5, Pms1, Faap24, Pja2, Faiml, Smg6, Shpk, Atp6v1e2, Gm5617, Xpo4, Gpatch4, Rab3gap2, Psen1, Pfn1, Pxt1, Atxn3, Afap1,
Prkar1a, Uaca, Mzt2, Nadk2, Syncrip, Mex3b, Swi5, Scaf8, Nup88, Wbp2, Ggt7, Ranbp1, Mettl18, Hat1, Ctdsp1, Eef1akmt3, Lmln, Cenpf, Vps13a, Sh3bgrl3, Chid1, Cc2d1a, Traip, Snapc2, Kbtbd3,
Bag5, Ralgps1, Snap91, Spsb1, Pum2, Eml5, Nphp1, Clpp, Spaca3, Fsip2l, Cdkn2aip, Prmt2, Eif2b4, Tekt2, Sfpq, Nfia, Vps25, Crtap, Trmt5, Zfp507, Pes1, E2f2, Flywch2, Tm9sf1, Rtraf,
Dusp7, Stpg4, Otud6b, Nedd9, Tubgcp3, Hivep1, Or6d12, Prickle4, Rsph9, Ncoa1, Ppp6r1, Isca2, Hnrnpa1, Cilk1, Msl1, Ptrhd1, Cct2, Psmc4, Pdk1, Nfe2l1, Anapc10, Zdhhc19, Pgam1, Fndc3a, Sertad1,
Rnf145, Brsk1, Ap3m2, Iftap, Dazap1, Ddx43, Elp5, Edar, Tfe3, Zfp760, Gpc2, Nup214, Golga4, Wdr47, Bloc1s3, Ovol2, Pfn2, Hspb9, Mks1, Zmynd19, Pkmyt1, Ttc12, Mrpl53, Gpx4, Nat8f1,
Ggct, Adam18, Jkampl, Sel1l, Copg1, Nol6, Brdt, Dnaja2, Prr19, Efl1, Nfatc3, Rabggtb, Ankrd45, Mrps35, Usp24, Impa1, Frs2, Rbm12b2, Arl3, Dync1i2, Fam110a, Zmat5, Adgb, Lrsam1, Zbtb11,
Ctps1, Prorsd1, Cenph, Comtd1, Sik3, Chaf1a, Bri3bp, Zkscan4, Septin7, Gcsh, Med28, Hmgcll1, Synj2, Irgq, Rilp, Snn, Ift70b, Arf6, Spred1, Cyp4v3, Gpatch3, Pitpnb, Emc6, Grcc10, Rad17,
Fkbp4, Saal1, Epb41, Megf9, Lca5, Samd13, Mtif3, Gsdme, Setd3, Naa40, Actr8, Ehbp1, Nadsyn1, Tchp, Nup155, Ghdc, Fbxo46, Akr1b10, BC025920, Cacng3, Zdhhc5, Rps6kb1, Tcerg1, Hdac1, Pin1rt1,
Fam184a, Rpl18, Cbx5, Ccdc13, Eri2, Ccdc134, Tbc1d10b, Nucleolin, Gab2, Arb2a, Ccdc39, Snf8, Mvd, Flna, Dnpep, Cenpw, Slco3a1, B3galt2, Cyc1, Mpv17l2, Dennd4b, Kifc3, Ago3, Ston2, Slc30a7,
Sinhcaf, Triobp, Fsd1l, Mrpl19, Kctd19, Ep400, Rnft1, Ypel1, Ppfia3, Nrep, Zfp386, Pigp, Zfp26, Llgl1, Sdha, Tbc1d10a, Aip, Ddx51, Airim, Mbd5, Megf8, Xk, Pinx1, Epg5, Zbtb1,
Katnb1, Scaf1, Rps3a1, Sil1, Hic1, Trap1a, Zfp286, Zfyve9, Ttbk2, Kbtbd12, Siva1, Rrm2b, Hus1, Itpkc, Ube2d3, Cenpl, Mkrn1, Arid4b, Itga9, Senp3, Ezh2, 1810062G17Rik, Adnp2, Coa8, Pts,
Sord, Sfxn4, Snap29, Slc66a2, Zfp11, Rtn4ip1, Cenpm, Tmem38b, Prl3c1, Brf1, Surf1, Efhd1, Cuedc2, Acbd6, Lmntd2, Cars1, Gm14692, Rpl36, Ash2l, Stk40, Trim28, Vps9d1, Ikbkb, Prrg2, Slc41a1,
Ldah, Eif3j2, Vta1, Hsd17b7, Aldh9a1, Zfp64, Tusc2, Cby2, Ubap1, Uxt, Ryk, Zfp952, Pigc, Cnot12, Smu1, Lgals3bp, Rdh14, Tra2a, Cacul1, Taf9, 1700056E22Rik, Arfip1, Med11, Irf2bp1, Trip13,
Ooep, Npc2, Ccnb1ip1, Frmd4a, Ankrd39, 4930474N05Rik, Capza3, Gatc, Baiap2, Egr2, Sun1, Ift43, Spats2, Nme5, Ubfd1, Daw1, Nfyc, Kcnq2, Dpy19l3, Rps3, Eif2ak2, Slain1, Zfp787, Mogs, Fto

Transcription factor: Tbpl1 (TATA box binding protein-like 1)
